Organism: Homo sapiens
Source: Probes & Drugs

Targets (9):
- CYP2C19 (cytochrome P450 family 2 subfamily C member 19): biochemical pActivity 5.7
- CYP2D6 (cytochrome P450 family 2 subfamily D member 6 (gene/pseudogene)): biochemical pActivity 4.5
- MEN1 (menin 1): biochemical pActivity 5.45
- CYP1A2 (cytochrome P450 family 1 subfamily A member 2): biochemical pActivity 4.75
- KMT2A (lysine methyltransferase 2A): biochemical pActivity 5.45
- NPSR1 (neuropeptide S receptor 1): biochemical pActivity 5.0
- CYP2C9 (cytochrome P450 family 2 subfamily C member 9): biochemical pActivity 5.3
- CYP3A4 (cytochrome P450 family 3 subfamily A member 4): biochemical pActivity 4.5
- RORC (RAR related orphan receptor C): biochemical pActivity 4.85

Compound: PD232360
